# interneuron migration from the subpallium to the cortex

Organism: Macaca mulatta
Source: Gene Ontology annotations
Aspect: biological process
Evidence codes: IEA electronic annotation

The directed movement of interneurons from the subpallium to the cortex during forebrain development.

Genes annotated directly (1):
- ARL13B (ADP ribosylation factor like GTPase 13B): involved in, IEA

Identifier: GO:0021830
Parent terms: is a substrate-independent telencephalic tangential interneuron migration
